# MP:0002928 abnormal bile duct morphology

Organism: Mus musculus
Source: Enrichr library MGI Mammalian Phenotype 2017
Set type: genes associated with a phenotype

Genes (14):
- Hes1 (hes family bHLH transcription factor 1)
- Relb (Relb proto-oncogene, NFKB subunit)
- Ift88 (intraflagellar transport 88)
- Ncf1 (neutrophil cytosolic factor 1)
- Abcb4 (ATP-binding cassette, sub-family B member 4)
- Ndfip1 (Nedd4 family interacting protein 1)
- Arl3 (ADP-ribosylation factor-like 3)
- Bicc1 (BicC family RNA binding protein 1)
- Pkd1 (polycystin 1, transient receptor potential channel interacting)
- Pkhd1 (polycystic kidney and hepatic disease 1)
- Map3k14 (mitogen-activated protein kinase kinase kinase 14)
- Cys1 (cystin 1)
- Mks1 (MKS transition zone complex subunit 1)
- Rtn4rl1 (reticulon 4 receptor-like 1)
